Organism: Homo sapiens
Source: Harmonizome dataset CTD Gene-Disease Associations (part 2 of 2)
Set type: disease
Association: gene-disease associations by manual literature curation
Measurement: association by literature curation

Genes, continued:
PRKACA, NCAPG2, BAMBI, NOCT, RAMP1, SLC39A4, PDLIM7, ATP6V1A, ENPP1, CRYZ, IRF9, GAS1, PSME1, GUCA2A, MAST1, ADAMTSL1, BAALC, MCUR1, EDARADD, DCN, SLC5A5, UGT2A3, GLP1R, ART4, SLC66A3,
GNS, OS9, EEA1, COPB2, APCDD1, HRG, NKTR, MTA1, CXCL6, EFNA5, ACOT9, ST3GAL2, HIP1R, MB, EDN3, AS3MT, SLC25A25, RRM2B, FOXA1, TPD52L1, USP18, IHH, ACO2, AIF1, DYNLL1,
FUS, CIDEC, ITIH3, ESPL1, SRD5A1, FADD, PSMD13, AGXT2, TOR1B, FKBP10, CTBP1, MRPL49, DCAF11, ERC2, PCDH9, CLEC11A, ERMP1, SBNO1, PRODH2, PPP2R5A, CYB561, SAA4, KIFC1, ESRRA, POLD1,
VDR, MIR143, VBP1, RNF185, MCF2, SLC27A6, PAOX, SDK1, MED18, ASPHD1, UGT2B7, WNT16, CAPG, ELF3, EEIG1, WWP1, ADAM12, MEIS1, PLLP, INPP4B, BAG4, SCN3B, PPFIBP2, REEP3, ZFR,
WAS, SGCB, CEP57, GNAL, SLC43A1, PNKD, UBE2K, CORO1C, CCT8, SLC30A2, XCL1, PEX19, AFAP1, GJB3, HEATR1, ZCCHC7, SCARA5, RERG, HEBP1, COPE, PIP5K1B, ORM2, SFRP1, GTSE1, LAMP2,
PSMC4, COQ8A, OPRK1, ENC1, EPAS1, PSMB3, RPL12, IFT88, HAGH, PCSK9, CITED4, FAT1, KLK6, TRADD, EEF1G, PTGES2, CCL24, AHCY, RHBDF1, UAP1, SNTG2, LGALS4, PDZK1, CA4, SLC39A7,
TNFSF14, ISG20, RRAGD, CCR7, OPLAH, SYT12, TSPAN5, ART3, GABBR1, GPC4, AUTS2, SP5, LUM, PLSCR4, IRAK1, SRM, TMEM97, NEBL, SLC6A4, TSHB, AKR1C2, PRIM1, SDF2L1, XPC, POLB,
GRIA2, PGF, BTG1, STS, CIP2A, FAM241A, DHDDS, EPB41L4B, NMD3, MIA3, ZNF608, FAXDC2, NFE2, BEX2, TNNT1, PSMD14, PPAN, SEL1L3, RNASET2, SAMHD1, PIK3R2, NPR2, CNDP2, ATP2A3, JCHAIN,
SGO2, CIT, WSB2, TSC22D2, MATK, PDLIM4, ROBO1, SMOC1, ATP5MG, FLG, FAR1, FH, HPX, CRABP2, BAG1, DHRS4, TRPC6, CDC6, ELN, MALAT1, TSC2, PRSS23, PTPRC, SAA1, BDKRB1,
CHRM2, TMTC2, AQP11, TROAP, NDUFA13, FGF13, DNAJB2, MMP15, CLN8, TIMM8B, SLC44A1, CNN2, PEMT, CCKAR, DNAJC9, CSDE1, USP3, ARRDC4, PTGR1, ALDH1B1, MAPKAPK2, TMSB10, SERPINF1, GNAI1, C1QA,
ZNF444, NPTXR, MRPS17, UBA6, CHID1, SV2C, LETMD1, MRPL22, PSENEN, TM4SF5, PIGH, VIT, DYNLT2B, TRPM3, CFH, PTPN11, IL3, IL7R, SLC25A4, ATP5F1C, SLC17A6, PYY, NMI, RBM24, SH3GLB1,
DAB1, CCAR1, PCP4, GNA14, PAFAH1B3, AGPAT2, WDR26, CRIM1, SP7, EHBP1, TIMM23, EIF2B4, PTPRR, SEPTIN11, ASRGL1, RLIM, GABRG2, KRT17, NAP1L1, NOL3, CD47, ID4, AQP2, ETHE1, MEIS2,
QPCT, CTSZ, FXR1, PPID, SRSF10, ARHGAP26, CALML4, ABHD3, PMS2, JAM2, NPTX2, ANKRD11, SEC24D, TMEM140, EVL, SLC3A1, DRAM1, RPL41, GRB7, HAO1, RELN, MXD1, NEDD4L, GMNN, SERPINA7,
UBE2J2, XIRP1, ALKBH3, OSGEPL1, MRPS23, ZNF385B, ATL3, TAFA5, SLC7A6OS, FREM2, MYT1L, ASPHD2, POLR2B, ANKIB1, HSPA1L, GABRB3, GLUD1, MYBL2, SLPI, P2RX2, AQP8, TOMM40, KCNK5, NPAS2, NDUFB2,
GNAT1, GPI, ZDHHC2, COX7A1, KIF5B, PCM1, AMIGO2, CSF2RA, MATN2, NHERF2, PELO, COL5A3, LRIG1, NRG1, ACAD9, POLR1B, TAX1BP1, TIMM9, IFI44L, EHD1, DEPDC1B, NFE2L3, CISD1, PTPRJ, WNT11,
ELOVL1, PSMB5, LYN, LRP1, XPA, SREBF2, RTN4, ARHGDIA, AKR1C1, LPCAT1, CSF1R, SC5D, PHLDA3, LIG1, RAPH1, TUBB6, PCYOX1, BEX3, BAIAP2L1, IER5L, ACSM3, CDC27, ANK1, KDM5B, SFXN2,
FUCA1, FGD4, ELF1, TIMM17A, IFRD2, NNAT, DPP3, FAM13A, OAT, YWHAE, MAT1A, DAB2, KRT10, TRIB1, FABP7, PNMA1, LSAMP, FOXP4, ILDR2, FCHO2, MRPS14, ACAD10, MAFA, FGFR2, CD1D,
FRMD3, MTMR2, CYFIP1, PLAC9, WDR43, TBC1D17, OSBPL11, PLEKHG1, PWWP3B, TBC1D24, TAP2, CPN1, PITPNC1, CTSE, EXT1, MAPKAPK3, AADAC, PXMP2, KIF4A, CDC14B, TCF12, PGM2L1, NPL, VEGFB, CENPM,
MYO1E, TJP3, NDUFA3, HEXA, PCLAF, TENT5A, ACOT4, GAS2, RAI14, PPP1R1A, ITGB4, FHL2, FHL1, TTK, DHFR, DRD2, BLVRB, ALDH1A2, EXO1, LYZ, MRPL12, MYOD1, IFI6, DNAJB11, RPL32,
NDUFA5, TNNI2, CD93, MCF2L, SLC25A13, STXBP1, MAPK7, NCOA7, NOP58, DYNC1H1, PRKCQ, CDC42BPA, NR0B2, WNT4, FEN1, NEK2, MUC5AC, C1QB, YWHAZ, DNAJC3, CTSV, STIM2, MPV17L, ARHGAP21, INSC,
SNAI3, KCNE4, NDUFA8, SLC25A19, ULBP2, CALCOCO1, SAMD9, KCTD20, IL20RA, MRPL40, TSPAN31, NAP1L4, UGGT1, CFAP263, PPP2R3C, RALGPS1, RXYLT1, NGRN, RNF187, PRNP, DAG1, RAB27B, ERCC6, PLAC8, PDE7A,
ITGB8, MYCBP2, AVPI1, TRIM24, ACAN, RALA, TRAF3, TRAF5, DYRK2, SDC1, LYPLA1, EDEM1, LHFPL6, SERP1, MAPRE1, AKAP1, CUL3, STIL, TBX3, MYOF, ST3GAL6, C6, TAP1, PLA2G7, ADRB2,
RPSA, MLXIPL, SLC47A1, ITGB3BP, S100A1, NUDT4, TEF, SLC12A1, RAB3D, CADPS2, SORBS2, SHANK2, COX6C, EDN2, ANGPTL2, CENPU, TAF1D, MOGAT1, XAF1, NDRG4, COX6B1, MAG, PAK2, THBS4, PROS1,
WT1, E2F8, RBL2, CRCP, DCTN6, SNAPC5, MIR10B, CRYBG3, AFG3L2, RIOK1, EIF2S3, DGKH, SLC44A3, GTPBP3, SLC39A3, ATXN2, SLC5A9, CFHR1, PIGF, TSTD1, NFASC, BTBD3, HERC6, TMEM64, FCF1,
SYTL4, IRX2, NUDT6, ZFAND2A, DMD, SOS1, PSEN2, ARID5B, TPMT, NDUFA7, HMGCL, ABLIM1, UBE2L3, WDHD1, F13A1, DNAJA4, NUDT1, MERTK, MBD1, SLC41A2, HJURP, DPP7, GNMT, SELL, UGT1A7,
FUBP1, ACADSB, SSR1, SSR3, IL4R, EXOSC2, SPTLC2, CD151, MARCKSL1, SPINK1, SLC26A2, CRY1, SST, KIF11, MSH6, PI16, EPB41L1, PHF20, LRRC1, MIR15B, GRTP1, ABHD17A, THEM4, SETD7, AFF1,
NUDT16L1, SENP5, BRMS1L, OSBPL5, UST, RPTOR, SMAP1, ANKRD29, PIGM, MIR26B, POLR2L, RNF113A, USP48, SKA2, USP16, TSR1, SNCAIP, MYOZ2, LOXL4, MCOLN3, GOLGA5, CES4A, CTSS, AQP9, ATG101,
USB1, C3orf70, CA13, BEND3, SH3KBP1, COX6A2, CD52, UBE2D3, LTBR, ETV4, SMO, RRAS, LY86, CLIP1, SACS, JPT1, NCOA4, TUBB, EREG, PTGDS, ELK1, RELB, GAL, ADCY5, SKIL,
RIF1, NID2, CDH17, SCNN1B, RNASEH2A, C8B, ACY1, NANOG, CXCR3, CNTF, CSF2RB, GULP1, ATP5F1E, ATP5F1D, PDCD5, DDX5, SLC19A2, TOMM20, KLKB1, RPS6KA2, BAAT, CACNA1A, PCOLCE, COX7C, RSRP1,
PPP1CB, IQGAP1, CYC1, PELI1, CYFIP2, PSIP1, SLC25A47, MRPS16, MIR214, UBR1, HDHD2, HUWE1, POLR2E, CASQ2, LHPP, PWP2, RSF1, MIR15A, TMSB15A, GPR17, COPB1, XPO5, AFMID, MYCT1, SS18,
BICC1, LNX1, TRIM33, USP24, ADCYAP1R1, KCNG1, PYROXD2, MGAT4B, VGLL3, TGDS, HTATSF1, LMNB1, SLC19A1, DIO1, TIPARP, TACR1, EVI2A, NBL1, FRZB, NABP1, PPP3R1, SLC5A6, NFATC3, GBP1, MAP3K1,
NFKBIB, SELENBP1, PTGER4, HNRNPA1, LIN7A, PRIM2, EMP2, ARNT2, RAPGEF4, RIOK3, APOA5, TRAF4, CTTN, KCNE1, PERP, FGL2, PPBP, BMF, ARF1, PLCB4, CYP21A2, MYO5A, INPP4A, RPS28, URI1,
AKIRIN2, RABGAP1, GPAT4, RAC3, REPIN1, SERPINA12, IRAG1, LRRN1, PPP1R13L, GPC6, NADK2, SLC38A6, UBAC1, PCDH19, RFLNB, ERCC8, CERS4, OCRL, KCNC1, MRTO4, GABPB2, CBFA2T3, RNF149, NLRP12, ERC1,
SH3BGRL2, CILP, ARHGEF5, ACOT8, EPM2AIP1, GGTA1P, FBXO11, SLC44A2, MICALL1, IYD, CDH6, EIF4E, UNC5B, SERPINB9, LGMN, RASGRP1, ALDH3B1, CD55, HAMP, PCTP, IFIH1, COL8A1, GJB2, FIGNL1, ESRRG,
ST13, MVK, TGFBR3, CD4, MTHFD1, MSX1, HNRNPDL, BAZ1A, GARS1, SLC22A2, SMCR8, MIR16-1, DIPK2A, ITFG2, ATP7B, NLRP3, PPIB, COL6A2, TNFRSF25, TWIST1, CBL, EPS8, KDELR3, PTPRK, RDX,
PSMC3IP, PPP2CB, ITPR3, CADM1, PTH1R, STAT4, ACBD5, CHRDL1, RDH16, EIF1AY, TRMT61A, VCPIP1, ACSS3, MPHOSPH9, RASA2, PPP1R14C, SEC14L4, ITSN2, NSUN2, TRIM26, COL22A1, TMEM86A, MAP4K3, MAP4K5, PGGT1B,
UBASH3B, YME1L1, RRP12, SUSD4, TUBB1, RCHY1, RCBTB1, PLEKHG3, EID3, ARPC5, CRYBG1, PCMTD2, TSPAN1, AKR1A1, KLHL29, NOTCH2, YWHAH, AQP7, STK11, ACAA1, GSK3A, TPP1, TTPA, PER3, VEGFD,
TBL1XR1, CASP10, ATP2B4, PCSK6, WWOX, CCN3, MAP4K4, CSNK1D, CORO1A, CMBL, SLCO4A1, PTH, TMED7, WBP1, OTC, PDCD6, MT1H, RHOD, SETD4, NKD2, NDUFB7, LMO1, GLYAT, MBNL2, MRPL33,
TEX261, BHLHA15, CDADC1, NUP107, FOXF1, ADAP2, IGSF10, BASP1, CDCA7, CRISPLD2, CDK20, NEDD1, RPS25, TBC1D15, GRK5, SYNM, RAB40B, PLSCR2, TM9SF2, QSOX1, LPAR6, LDLRAD4, REEP1, MS4A6A, MYO9B,
UGGT2, EIF1, PRSS35, CLSTN2, SYBU, MNT, USP25, SOX7, LAPTM5, ARHGDIB, NUBPL, TMEM38B, IWS1, MYOCD, ARL8B, MYH1, SNHG32, RABGEF1, DAPK1, P4HB, GNRH1, MCM4, NRP2, SGMS1, IDE,
HNMT, CAD, BCAR3, SLC22A12, ATP5MC1, MYH9, UCHL1, EPHA5, LHX8, TP53I11, LIN7C, HSPB2, MACO1, TMEM184A, FBXL4, DR1, COX11, ZNF711, MARCHF2, BTK, TC2N, BPNT1, EED, SLC6A16, STAB2,
MFNG, MPP1, RPGR, SPP2, ATPAF1, CPNE3, STAM2, SMPDL3B, NAAA, MSRB2, MIA, TRMT6, ANKRD28, PPM1H, RBMS3, UBE2E2, CCDC66, GRAMD2B, LAMB1, GLDC, KRT7, PRND, PSMB10, FSTL1, CHAF1A,
TMEM132C, ATG13, ZNF326, PEPD, EXOC3L2, CS, LRFN5, LSP1, ITGB3, ATP1B1, PTGES, PRDX5, NME2, PSMA5, AMACR, HNRNPH1, RAC2, MRC1, ATP1B3, ILK, MTSS1, VDAC2, HBG1, RYK, NRBP2,
TICAM1, MIR146A, CNMD, HOXA10, HLA-G, FAM149A, MARK3, GTF2H4, SLC6A11, MBOAT1, MORC3, ARHGAP45, GREM2, GNB4, CLN3, PXK, PLS1, SSPN, MYRIP, HACD3, CHDH, TIMM8A, LGI1, SMURF1, NT5C2,
RAB1A, RASAL2, RAB3C, PRRC2A, SLCO1B3, CALM3, DCXR, ANP32A, PFKL, PRKACB, H3-4, TRAF6, FANCD2, PTPRD, EIF4A2, F8, BLM, HPSE, BGN, CES1, IVL, DST, VHL, EGLN1, LOXL2,
ANG, CCT2, AKR1C4, PIGA, TNFRSF10A, CHRM3, CCNG2, TSPO, ERBB2, LCT, SLC17A2, RPL18A, SIPA1L1, TRPM6, CD84, MAP4K1, ENTREP1, PRPF40A, SPRR1B, SLC46A3, SRR, ERBIN, RNMT, CRTAP, ADCY1,
TMEM33, WDR3, SV2B, NANS, LAD1, WDR72, KAZN, ANGPTL3, SIAE, MSRB3, RHOJ, FGF4, MYL4, SMIM3, SLCO4C1, EBNA1BP2, SNAP23, NANOS1, RYR3, CLDN23, BCAM, YPEL3, NIN, SLC27A1, PSMB2,
CDCA5, BCL2L2, SMC4, VCP, ZFP36L2, ATP8B1, UMPS, SIK1, CYB5B, CYP2S1, TMEM63B, CACNG8, WDR55, MIR663A, FAM219A, HOXD4, CCDC150, TMSB15B, ATP8A2, ZNF507, ISM2, LINC00261, COMMD6, SLC17A4, RYR2,
PPIF, RACK1, GINS2, FMO2, EPB41, COBLL1, CKMT2, TCEA2, CD22, COQ7, SLC16A12, MC4R, RPL14, TACR2, TGIF2, PTCH2, MLYCD, PLCD3, PLCL1, TEAD1, TEAD4, ATRNL1, STK38L, PEG10, GOLT1B,
ZKSCAN1, GDPD1, SLC24A3, PDGFD, PFAS, SPIN4, GRM3, TENM2, GRPEL2, UBE2V2, NME6, CCDC68, TRIM13, SAC3D1, PTPRU, TNFSF13B, MBD3, RANBP2, GNPDA1, TAF15, TSPAN2, SLC6A20, FGFR1OP2, CLEC4D, RHEBL1,
RFX5, CENPW, MFAP3L, SAMM50, SLC6A1, KBTBD11, HACD1, ACYP1, NTRK2, SLC5A1, XRCC3, GLO1, OGT, EFEMP1, MELK, P2RY2, RPS19, PA2G4, TUBA4A, CHCT1, SH2D1B, C14orf180, MEAK7, SLC60A2, APOC1,
NCAPH, NCOR2, PODXL, C4BPA, SLC25A22, ST8SIA1, SURF1, FOLR2, PCBD1, MIR200B, PAK6, CUL5, DDX3Y, ITGAE, SIPA1L2, CBLL1, AMMECR1, INSM1, NTN4, P2RX5, OAZ2, ITM2A, LHFPL2, TTLL12, HLA-E,
PARPBP, CSTF2, MASTL, ECHDC2, STEAP3, FAM110B, B3GNT5, ECHDC3, ALPK2, SOX13, TMTC1, RNF213, BBS9, STMN2, PHF14, IL13RA1, EEF2K, NAT1, OCLN, ASTL, MIR342, AP4B1, ANKLE2, HEMGN, HECW1,
INTS13, CNOT10, IPO8, ZNF532, GPR137, BEND6, TSPAN11, CLUH, APOO, C4orf33, LAS1L, TPPP, SLC27A4, ARPP21, USF2, CDCA2, PCDH18, PROCR, REST, GUCY1B1, CUX2, GNB5, TFCP2L1, NOLC1, GYPA,
SLC16A3, SRSF7, AMHR2, B4GALT6, IL7, LAP3, EMILIN2, FKBP14, MAP1A, WNT10A, UBA5, FBXL20, TCEAL9, STAMBPL1, NMT1, ARPC4, SLC30A10, MTRR, CCNI, NELFE, IL18R1, KISS1R, GYPC, TMTC4, PEX3,
LRR1, ADI1, SMPX, RNF144B, YPEL2, MSR1, PRKN, GATA2, EPHA2, CALB1, NOX1, PAWR, SMAD1, WARS1, COL5A2, TFDP1, CD63, FBXO5, POLA1, ALDH7A1, ANLN, ADORA2B, SULT1D1P, BCO1, GTPBP4,
SYCP3, PLCB3, KCNA1, RTN1, KIFC3, GLTP, PXMP4, ULK1, TMCC1, IMPACT, PCF11, TRIM25, ITPK1, NSFL1C, MSRB1, STRBP, EZH1, NRXN3, ASGR2, FBLIM1, LONRF3, TPST1, TNK2, HDHD3, RALGPS2,
TLE3, ISOC1, STXBP6, PGRMC2, TNPO1, GOLM1, PLEKHA2, SMPD3, PAM, NCOA3, MCAM, MAL, PSRC1, NRAS, A2M, PVR, CAMK2B, NCAPG, HMGA2, OSMR, UBE2T, RBFOX3, HIPK3, CIITA, UPK1A,
FCHSD2, SOSTDC1, CTSW, ST6GAL2, SGPL1, CERS2, FZD8, ERAP1, RDH13, MCC, ARSB, MFAP2, WASL, MAX, AMPH, SLC45A3, RPN1, TAPBP, ELOVL7, CD2AP, TLE5, NUDC, GPN3, PRAG1, RPRM,
SYTL1, TMEM45A, MMADHC, MUM1, PTCHD4, CPLX1, LARP6, GFOD1, PDZD11, HECA, PRKAG2, TELO2, DVL1, GRID2, FZR1, DIPK1C, NFXL1, STK32A, ZCCHC3, PCLO, NELFCD, GTF2IRD2, UHRF2, RSPO2, AHRR,
SLC7A1, ASAH1, LCK, CSNK2A1, POSTN, PSMC5, ADH1A, GAMT, STAT6, SLC8A1, CA3, HLA-DQB1, SLC38A3, CASP8AP2, ADCY2, SLC25A36, EWSR1, CYP2C18, MT1L, NDUFB8, NOVA1, PLEKHO1, PPP2R5C, TBL1X, CUL1,
ST3GAL4, SLC17A5, MMAB, CHSY1, FJX1, MFHAS1, TRERF1, IPO4, EPSTI1, PFDN5, HSD3B7, AGTRAP, MYCBP, COL13A1, SLC22A8, SYNCRIP, APOA2, PTMA, TRIP13, HBP1, GRIA3, COL11A1, MGST2, NCAM1, IFNGR1,
MPC1, ERCC3, SLC32A1, ACVR1, PXDN, TMEM106B, SATB2, GIPC1, SCHIP1, PPT1, PBLD, ANAPC1, CTRB1, KLC1, DOCK9, GRIA4, IGSF1, KDM2B, QDPR, RNF19B, ATP5ME, CLK4, DLG5, MT1B, CD302,
KIF14, INTS6, BORA, CTPS2, SGK3, PNISR, LMO4, GLI3, MIR497, RHBDF2, ALOX5, ADIRF, SYNGAP1, COL21A1, GNPTG, MIR205, MRGPRF, IFT46, NOP2, PRXL2B, WNK2, TRMT11, SLC38A7, ZNF143, ZBTB35,
STAP1, KCNC4, C1QTNF7, CEP15, MAFG, TXN2, PAX6, HNRNPA2B1, UGT1A3, GJA5, TMEM163, RAB27A, HK1, ADORA1, HSPB7, ABHD1, GEMIN4, PKP4, TSEN2, MTCH2, ACSS1, ATP7A, XRCC5, IFI35, CDCA8,
SEC14L1, THNSL2, FAM20C, DARS1, PLCG2, PDGFRL, CSF3R, MXD3, CAPZB, CREB5, SESN3, TENM3, EML4, RNF43, WNT3A, MUTYH, STK17A, FOXD1, RPS11, IRF2, DAO, CIDEB, SASH1, SATB1, PHF20L1,
PBX2, TJP1, PGAM1, ATF5, SLC26A1, PDK3, PLCD1, CRKL, CHRNA1, WNT7A, DPT, LMNB2, GRIK2, PAPSS1, GRM2, TACC2, PGAP2, DUSP16, BNIP2, SRI, RAB11A, DTX4, SEC63, CHST15, SYNPO,
YRDC, CYP46A1, CELSR2, INPP5A, JDP2, PLXNB2, FRMD6, PARVA, MDH1, AGTR2, CCR1, DIAPH1, MGRN1, KAT8, CPO, PCYT1B, ALDH3B2, KIF7, SGSH, BCAP31, KCTD6, SLC10A4, CYP4F11, RNF150, MEDAG,
CCDC124, ZPR1, TRIM9, CYS1, CLRN3, SPIRE2, ASAP2, UBE2D4, PAQR6, MED23, FAM117B, INPP5K, RCCD1, MRPL52, TMEM120B, FAM167A, ATP6V1B1, TYW3, UFL1, IQCB1, GFOD2, MIR372, GCNT3, MIR193B, GTF2H1,
VAV2, LRPAP1, KCNK2, REV3L, KPNA3, FGF12, GALNT3, CLCF1, RNF4, COL15A1, MIR491, PGAM2, TLE4, PTPN12, BMPER, PKIA, TMED5, POLR3K, MYBBP1A, PSMD6, FGF18, GALNT10, UPF3B, IRX3, BACH2,
ELK3, TPBG, EPS8L2, TENT5C, DMGDH, GCAT, PAPOLA, CLDN11, GJA10, VWA7, MIR518C, C1orf56, HELT, PDE5A, DUT, ACAT1, LAMC2, RTCA, KLHL1, PRB3, RUBCN, F7, CLEC2D, CHRNB1, NDUFS8,
PSMD11, INPP1, MRPS18B, RAP1GAP, CDCA7L, CPM, KLHL21, RHO, TDRD7, PDE3B, SLC23A1, COX8BP, PDLIM3, FILIP1L, ENAH, SELPLG, DAD1, CNTN1, CD70, HEY2, ITGA8, CDK2AP2, HELLS, INTS6L, DCUN1D3,
NBEA, SHROOM1, TRIM31, TIMM44, SPATA2, TASP1, NVL, AAGAB, NLGN1, TTC19, DPM3, KCNF1, SIGIRR, POF1B, RSPRY1, CCDC3, MAST3, DGKI, CA8, OLFM4, SLF2, ZIC5, TOX2, CHST9, ANKRD50,
ACBD7, DUS4L, COL26A1, RMND5B, ACE2, SYT1, S1PR2, CAVIN1, LNPEP, PIMREG, PAQR9, AARS1, SLC31A1, PKIB, MAN2A1, PMM1, TRPM4, CARD10, IL12RB1, LPP, IRX5, PITX2, PRDM2, PARP14, GOSR2,
MCCC2, APOBEC3B, STAT5A, CSTB, FOLR1, LHCGR, MGAT2, RBMX, TOR3A, MAP7, CKAP4, CTBP2, GALK1, PRRX1, SPAG9, TUBG1, LGALS7, RASSF4, TRA2A, LBR, PAX3, NCALD, SRF, KLF11, SNRK,
TSPAN7, TFF2, RAD18, LIMCH1, ARHGEF2, SLIT3, NEU1, COLEC12, GNAI3, FOXM1, ISG15, MIR96, SLC5A12, MVD, CASTOR1, USP46, ZYG11B, FEZF2, MIR206, SYDE2, MTERF2, SIRT3, CAPNS1, TOX4, CRABP1,
CAPSL, ZNRF3, RUFY1, NPAS3, MIR134, MRPL27, GLRA2, TMEM214, MITD1, RSPO1, RPS15A, RAP1GDS1, CCDC12, BMI1, NCLN, FGFBP3, C1QC, NEURL2, FANCC, MINDY3, EPHA1, CRHR2, WDR48, NMT2, PAMR1,
ACVR2B, ENDOD1, SLITRK5, KCNK15, DDX59, ARL4D, CD34, RCN1, STEAP1, ABCA5, TSHZ1, ADAT1, WDR54, ADRM1, PSD3, CELF4, UCK2, KLF12, ZBTB10, THSD7A, ASB3, YPEL5, FCGR2B, PRKDC, HMMR,
GPLD1, ACTG1, KIF18A, POLE, HMGN2, ZWILCH, ATXN1, IKBKE, POLR2A, EAF2, SLC4A7, S100A13, CSTA, GABRD, ABHD5, STARD4, GNB2, DDAH2, HMGN3, TACC1, AACS, MYBL1, CRYM, PTPRE, S1PR3,
FRY, PSEN1, RANGAP1, CD82, GCKR, NDUFAB1, RBMS1, HNRNPR, HERC2, RPS20, DNAJB14, FOXP2, MIR181C, SDHB, CENPK, PDLIM2, CLTC, ULBP1, GABARAPL1, C2, LY6G6C, MIR638, ACTN4, VSNL1, AP1S1,
HNRNPAB, PDPN, USP6NL, HS6ST1, NECTIN3, TIGD2, ANKRD6, NTSR1, GALNT4, ASCL1, BMERB1, TPR, FGF8, FLOT1, ARHGEF3, ELAVL3, NUP58, STARD7, RNF183, RAB30, ZW10, HDDC2, VTI1A, CNKSR1, NOC2L,
RASL12, NUP62CL, UTP18, THSD4, ROGDI, PFDN2, LEFTY2, GPR27, LRRC8B, MED24, IAH1, CPNE4, BCL9L, RSL24D1, BOC, CAMTA2, MTPAP, SALL4, DRC8, KCNK6, TMEM87A, WAC, HAUS3, VPS8, PIGS,
DNAJC8, HPRT1, WIPF3, KIF13B, CPEB2, FOXP3, GMFB, LAMA2, OIP5, FKBP1B, KCTD12, CALB2, EEF1D, PPRC1, CHGA, ATXN3, H1-10, HLF, PSMA6, GSPT1, RNPEP, PHIP, PROX1, SLC2A7, CD83,
PLCB1, SLC1A1, CIMIP2A, GCFC2, RBIS, MSANTD4, LNPK, XRCC1, ZNRF4, IBA57, VXN, VIRMA, EXD3, MIEN1, PRKD1, GAA, RPS10, KCND2, ILF3, PLEKHF1, ACBD3, TIMM10B, GALE, SLC15A2, SLC25A3,
SUMO1, DDX3X, SPC24, SUCLG2, WWP2, NAV2, CMPK2, PYGB, RIGI, P4HA2, NRTN, TOPBP1

Gene set: Glucose Intolerance
Link: http://ctdbase.org/detail.go?type=disease&acc=MESH:D018149
